# GOBP_REGULATION_OF_TUMOR_NECROSIS_FACTOR_MEDIATED_SIGNALING_PATHWAY

Organism: Homo sapiens
Source: MSigDB 2026.2.Hs, GO biological process

regulation of tumor necrosis factor-mediated signaling pathway

Members (70):
- NOL3 (nucleolar protein 3)
- LAPTM5 (lysosomal protein transmembrane 5)
- SPATA2 (spermatogenesis associated 2)
- MIR125B1 (microRNA 125b-1)
- F2RL1 (F2R like trypsin receptor 1)
- HSPA1A (heat shock protein family A (Hsp70) member 1A)
- HSPA1B (heat shock protein family A (Hsp70) member 1B)
- ZNF675 (zinc finger protein 675)
- BIRC8 (baculoviral IAP repeat containing 8)
- GAS6 (growth arrest specific 6)
- PELI3 (pellino E3 ubiquitin protein ligase family member 3)
- GPS2 (G protein pathway suppressor 2)
- RFFL (ring finger and FYVE like domain containing E3 ubiquitin protein ligase)
- CCDC3 (coiled-coil domain containing 3)
- CASP8 (caspase 8)
- ADAM10 (ADAM metallopeptidase domain 10)
- UBE2K (ubiquitin conjugating enzyme E2 K)
- PYDC2 (pyrin domain containing 2)
- SHARPIN (SHANK associated RH domain interactor)
- MIR27B (microRNA 27b)
- CASP1 (caspase 1)
- ADAM17 (ADAM metallopeptidase domain 17)
- CARD16 (caspase recruitment domain family member 16)
- MIR1246 (microRNA 1246)
- MIR130A (microRNA 130a)
- TNFAIP3 (TNF alpha induced protein 3)
- PTPN2 (protein tyrosine phosphatase non-receptor type 2)
- DICER1 (dicer 1, ribonuclease III)
- CASP4 (caspase 4)
- XIAP (X-linked inhibitor of apoptosis)
- NRDC (nardilysin convertase)
- MIR152 (microRNA 152)
- MIB2 (MIB E3 ubiquitin protein ligase 2)
- PPP2CB (protein phosphatase 2 catalytic subunit beta)
- TMC8 (transmembrane channel like 8)
- ANXA4 (annexin A4)
- SPPL2A (signal peptide peptidase like 2A)
- NAIP (NLR family apoptosis inhibitory protein)
- CPNE1 (copine 1)
- ULK1 (unc-51 like autophagy activating kinase 1)
- BIRC7 (baculoviral IAP repeat containing 7)
- CDK5R1 (cyclin dependent kinase 5 regulatory subunit 1)
- HIPK1 (homeodomain interacting protein kinase 1)
- NR1H4 (nuclear receptor subfamily 1 group H member 4)
- GSTP1 (glutathione S-transferase pi 1)
- TRAF2 (TNF receptor associated factor 2)
- SPPL2B (signal peptide peptidase like 2B)
- TAX1BP1 (Tax1 binding protein 1)
- PYDC1 (pyrin domain containing 1)
- IKBKB (inhibitor of nuclear factor kappa B kinase subunit beta)
- APOA1 (apolipoprotein A1)
- CYLD (CYLD lysine 63 deubiquitinase)
- TRAIP (TRAF interacting protein)
- PRKN (parkin RBR E3 ubiquitin protein ligase)
- MAPKAPK2 (MAPK activated protein kinase 2)
- TRIM32 (tripartite motif containing 32)
- MIR24-1 (microRNA 24-1)
- MMP8 (matrix metallopeptidase 8)
- PYCARD (PYD and CARD domain containing)
- ADIPOQ (adiponectin, C1Q and collagen domain containing)
- RIPK1 (receptor interacting serine/threonine kinase 1)
- OTULIN (OTU deubiquitinase with linear linkage specificity)
- MIR21 (microRNA 21)
- SYK (spleen associated tyrosine kinase)
- USP7 (ubiquitin specific peptidase 7)
- SPHK1 (sphingosine kinase 1)
- TRIM27 (tripartite motif containing 27)
- H2BC11 (H2B clustered histone 11)
- CARD8 (caspase recruitment domain family member 8)
- NLRP2B (NLR family pyrin domain containing 2B)

Exact source: GO:0010803
